Organism: Drosophila melanogaster
Source: Alliance of Genome Resources disease annotations
Evidence codes: IEA electronic annotation

Associated genes (1):
- Egm (Enigma): implicated, CEA (P{TRiP.HMS01630}unspecified) PMID:34386730 | implicated via orthology, IEA based on ACAD9 (Hsa), Acad9 (Mmu)

Disease: nuclear type mitochondrial complex I deficiency 20
A nuclear type mitochondrial complex I deficiency characterized by infantile onset of acute metabolic acidosis, hypertrophic cardiomyopathy, and muscle weakness associated with deficiency of mitochondrial complex I activity in muscle, liver, and fibroblasts that has material basis in homozygous or compound heterozygous mutation in the ACAD9 gene on chromosome 3q21.3.
Identifier: DOID:0112072
Synonyms: ACAD9 deficiency; ACAD9-RELATED CONDITION; ACAD9-RELATED DISORDERS; Acyl-CoA dehydrogenase 9 deficiency; deficiency of acyl-CoA dehydrogenase family, member 9; MC1DN20
Parent terms: is a autosomal recessive disease; is a nuclear type mitochondrial complex I deficiency; is a hypertrophic cardiomyopathy; is a Acidoses; is a Muscle Weakness; is a amino acid metabolic disorder
